Organism: Mus musculus
Source: miEAA, miRBase Seed family mature

microRNAs (6):
mmu-miR-344-5p, mmu-miR-344b-5p, mmu-miR-344c-5p, mmu-miR-344d-1-5p, mmu-miR-344d-3-5p, mmu-miR-344g-5p

microRNA set: GUCAGGC
